Transcription factor: ZBED4 (zinc finger BED-type containing 4)
Species: Homo sapiens
Database: ChEA3 tissue library, liver
Content: genes co-expressed with the factor in samples of this tissue

Co-expressed genes (300):
MAPK1, GTF3C1, USP22, RALGAPB, BRD1, EIF4G2, TATDN2P2, USP11, MEX3C, CSRNP2, RBM15B, TRAPPC10, CCNJ, DDB1, DCAF7, SLC39A10, E2F3, IGF2R, GPATCH8, IGF2BP1, ADAM17, PI4KA, TLN1, CHD8, RNF216,
MAPRE1, TP53BP1, TCF20, SART3, NSD1, ACLY, MARS1, POLR3A, GATAD2A, EP300, SMARCA4, FAM168B, KDM5B, DLG5, SMCR8, LLGL1, LIG3, NPC1, VANGL1, CAMSAP1, ADAM10, QRICH1, CNOT1, CRACD, DYNC1H1,
SOCS7, CHD4, SLC38A1, PRDM4, POLR2B, SBF1, HMGXB3, ZSCAN25, LHFPL2, NFYA, KPNB1, ZNF74, CMTM4, XPR1, FLII, CRKL, TRRAP, FOCAD, CNOT6, HIF1AN, PRR14L, CCDC6, KLC1, ANKRD52, ACTR2,
ZNF317, SPTAN1, AP2B1, ADD1, WDR1, PACS1, ANAPC1, GOLGA3, ANKRD27, KDM3B, SMARCAL1, PLAGL2, ACTR8, G3BP2, ILF3, ZSCAN12, SCAF8, KDM5C, CHST10, GCN1, SPINDOC, SINHCAF, CCDC136, SLC7A5P1, STK24,
AP3B1, SLC7A1, PPRC1, GBF1, CNNM4, MACROH2A1, SMARCC1, GNB1, SPECC1, NCOA6, ZNF607, PTBP3, HIC2, EXOC7, RNF4, JOSD1, PLEKHA8, CASTOR2, CAND1, DDX3X, PRRC2A, RCC2, ADNP2, IGF1R, RTL6,
NF2, CDYL, HERC2, SBNO1, IGF2BP2, NSMAF, DHX15, ZNF530, BICD2, ZNF543, DIDO1, GTF3C4, APBB1, CCAR2, RBM12, IGF2BP3, TGFBRAP1, RAI1, ZNF286A, FNBP1L, PPP1R3D, KLHL18, XPO5, C22orf23, NUP205,
ZNF551, RAPGEF1, SBK1, PRRC2B, CLTC, GLG1, KCTD10, APC, POLR1A, SREBF2, WDR82, PUM1, CCDC93, ZFYVE26, LARP1, TYRO3, EEF2, NOL4L, KIDINS220, ZFR, ZSCAN29, FAF2, ZNF827, ACTR1A, BAZ2A,
AGAP1, MICALL1, DBN1, SGTB, ZFHX2, SLC3A2, ZNF611, YEATS2, ATXN7L3, SNRNP200, ZNF416, PHF20, ZNF518B, RCOR1, NUP93, TRAF3, ZNF71, CDK16, SIN3A, HNRNPA0, DVL2, TRIP12, ZNF142, POLR3D, RASA1,
MATR3, PLXNA1, MGA, SF3B3, METTL9, ANKLE2, ARID3A, SMARCA5, BICD1, NRAS, LRRC41, RIMBP3, GTPBP1, AP3D1, KDM5A, ZNF28, EIF3A, FOXK2, YLPM1, ZNF609, GPR107, NEDD1, VPS35, LIMK1, FAR1,
RBBP4, KIF5B, COPA, HNRNPK, PPP6R1, AXIN1, HDLBP, CPAP, XRCC6, UBA1, KHDRBS1, BRD2, CARM1, TRIM32, GDF11, STK35, ATP8B2, GTF3C2, EFTUD2, DNM1L, TMSB15B, PDCD11, UBXN7, AREL1, AHCTF1,
DDX20, CRAMP1, ADNP, PPP4R1, ZNF8-ERVK3-1, ZNF737, XPO6, GTF2E1, THOC5, AL034550.1, BTBD7, USP34, TRIO, MTMR2, GZF1, RGP1, ATP2B1, ZBTB2, SLC7A6OS, ABL1, IP6K1, HEATR6, TTF2, UBN1, DPY19L3,
RHOBTB2, POLDIP3, ZNF473, R3HDM1, HTT, SENP3, ZBTB34, CAB39, RAVER2, KDM1A, SLC1A5, AGO1, KANSL1, SPTLC2, MED13L, RC3H2, PTBP1, HIPK1, TASOR2, SCRN1, ZNF256, RABGAP1, ZNF792, YTHDF1, CBX5
